# macrophage chemotaxis

Organism: Danio rerio
Source: ZFIN single-gene phenotypes, by affected structure or process
Aspect: biological process

The movement of a macrophage in response to an external stimulus.

Genes whose perturbation gives this phenotype (4):
- csf1ra (colony stimulating factor 1 receptor, a): (decreased process quality) WT + MO1-csf1ra ZDB-PUB-120416-7
- il1b (interleukin 1, beta): (decreased occurrence) s1999tTg; sh256Tg + MO1-il1b ZDB-PUB-131204-9
- p2rx7 (purinergic receptor P2X, ligand-gated ion channel, 7): (decreased occurrence) s1999tTg; sh256Tg + MO2-p2rx7 ZDB-PUB-131204-9
- snapc1b (small nuclear RNA activating complex, polypeptide 1b): (decreased occurrence) snapc1b<fh111/fh111>; w200Tg (AB) ZDB-PUB-160326-2

Identifier: GO:0048246
Parent terms: is a leukocyte chemotaxis; is a macrophage migration
